EGF/EGFR Signaling Pathway(Homo sapiens)
Homo sapiens, Harmonizome dataset WikiPathways Pathways 2014

Link: http://www.wikipathways.org/instance/WP437_r79266
Set type: pathway

Genes (161):
ABI1, ABL1, AKT1, AP2A1, AP2B1, AP2M1, AP2S1, ARF6, ARHGEF1, ASAP1, ATF1, ATXN2, AURKA, BCAR1, BRAF, CAMK2A, CAV1, CAV2, CBL, CBLB, CBLC, CDC42, CFL1, CREB1, CRK,
CRKL, CSK, DNM1, DOK2, E2F1, EGF, EGFR, EIF4EBP1, ELK1, ELK4, EPN1, EPS15, EPS15L1, EPS8, ERBB2, ERRFI1, FOS, FOSB, FOXO1, FOXO4, GAB1, GAB2, GJA1, GRB10, GRB2,
HGS, HRAS, INPP5D, INPPL1, IQGAP1, IQSEC1, ITCH, JAK1, JAK2, JUN, JUND, KRAS, LIMK2, MAP2K1, MAP2K2, MAP2K5, MAP3K1, MAP3K2, MAP3K3, MAP3K4, MAP4K1, MAPK1, MAPK14, MAPK4, MAPK7,
MAPK8, MAPK9, MEF2A, MEF2C, MEF2D, MT-CO2, MTOR, MYBL2, NCK1, NCK2, NCOA3, NDUFA13, NEDD4, NEDD8, NOS3, PAK1, PCNA, PDPK1, PEBP1, PIAS3, PIK3C2B, PIK3R1, PIK3R2, PLCE1, PLCG1,
PLD1, PLD2, PLSCR1, PRKCA, PRKCB, PRKCD, PRKCI, PRKCZ, PTEN, PTK2, PTK2B, PTK6, PTPN11, PTPN12, PTPN5, PTPRR, RAB5A, RAC1, RAF1, RALA, RALB, RALBP1, RALGDS, RAP1A, RASA1,
REPS2, RICTOR, RIN1, ROCK1, RPS6KA1, RPS6KA2, RPS6KA3, RPS6KA5, RPS6KB1, SH2D2A, SH3GL2, SH3GL3, SH3KBP1, SHC1, SOS1, SOS2, SP1, SPRY2, SRC, STAM, STAM2, STAMBP, STAT1, STAT3, STAT5A,
STAT5B, STMN1, STXBP1, SYNJ1, TNK2, TWIST1, USP6NL, USP8, VAV1, VAV2, VAV3
